Organism: Homo sapiens
Source: miEAA, miRTarBase mature

microRNAs (20):
hsa-miR-320a-3p hsa-miR-4311 hsa-miR-4510 hsa-miR-548ae-3p hsa-miR-548ah-3p hsa-miR-548aj-3p hsa-miR-548am-3p hsa-miR-548aq-3p hsa-miR-548j-3p hsa-miR-548x-3p hsa-miR-5582-3p hsa-miR-6127 hsa-miR-6129 hsa-miR-6130 hsa-miR-6133 hsa-miR-6760-5p hsa-miR-6873-5p hsa-miR-6884-3p hsa-miR-7844-5p hsa-miR-93-5p

microRNA set: ZIC2
